nonphotosensitive trichothiodystrophy
Drosophila melanogaster, Alliance of Genome Resources disease annotations

A trichothiodystrophy characterized by absence of extreme sensitivity to UV radiation.

Identifier: DOID:0111867
Synonyms: ABHS; Amish Brittle Hair Brain Syndrome; Amish Brittle Hair Syndrome; BIDS; BIDS BRITTLE HAIR-IMPAIRED INTELLECT-DECREASED FERTILITY-SHORT STATURE SYNDROME; BIDS Syndrome
Parent terms: is a trichothiodystrophy
Child terms with annotated genes: nonphotosensitive trichothiodystrophy 8 (1); nonphotosensitive trichothiodystrophy 9 (1); nonphotosensitive trichothiodystrophy 5 (1); nonphotosensitive trichothiodystrophy 7 (1); nonphotosensitive trichothiodystrophy 6 (1)
Evidence codes: IEA electronic annotation

Associated genes (1):
- ThrRS (Threonyl-tRNA synthetase): implicated via orthology, IEA based on THS1 (Sce)

Further genes annotated to more specific terms (4):
AlaRS, mdlc, MetRS, TfIIEbeta
